# IKZF2 (IKAROS family zinc finger 2)

Organism: Homo sapiens
Source: ChEA3 tissue library, fibroblast
Content: genes co-expressed with the factor in samples of this tissue

Co-expressed genes (300):
RP11-472I20.6, KB-1042C11.1, COX7BP2, OR7E104P, SNX18P10, SLC22A10, STX8P1, CYCSP11, MTCO2P11, SETD2, PRDM15, RP11-1099M24.8, RP11-476B13.2, OR7E13P, SNX27, RPL23AP20, C1QTNF3-AMACR, AP004289.2, RP11-256K9.1, CTD-3148I10.9, PGBD1, AC009238.6, PIEZO1P1, RP11-369K17.2, AC011225.1,
RP5-849L7.1, RP11-540B6.2, RNF38, RP11-390G14.1, CHD1, RP11-478C1.8, DDHD1, GPATCH2L, ANKRD65, RP11-98J23.2, AC002543.2, BLZF2P, RP11-231C14.4, B3GALNT1P1, GPAT2, PDCL3P6, RP11-332O19.2, ANKRD36C, SNX18P25, MAPK8, RP11-397J20.1, BOLA3P3, ZBTB35, NBPF14, PTBP2,
RP11-728K20.1, BTN2A3P, CH17-258A22.4, FER, HSP90AB4P, RP11-303G3.6, KDM4C, IGHVII-30-43, AC004824.1, AC004824.2, RIMKLBP2, RP11-810D13.1, MIOX, TSACC, TAS2R30, PAN3, AC009950.1, RP11-271C24.3, AL672296.1, AL365202.1, CFAP44, AC005752.10, RP11-347J14.4, PPIAP2, LPAL2,
DST, MTX3, HERC4, RP3-405J10.2, RASSF6, TAS2R64P, UTS2, FBXO38, NECTIN4-AS1, CTD-2568A17.1, BCKDHB, RGPD5, ANKRD36, WDR26, ZNF587P1, ST6GALNAC1, DGKH, CTB-159G17.3, UBA6, SEPTIN14P12, UBE2G2, ATXN2, RP11-452J6.2, EGLN3P1, MT1HL1,
CEP128, TBC1D31, LRIG2, RP11-101P17.14, RP11-339B9.1, RP11-583F2.6, PTCD3, NCBP2, GABBR1, ZNF292, RASA2, KIAA0753, NAV3, GCFC2, AP000769.1, ALDH9A1, NAIP, AREL1, SEC14L4, GHR, BLID, RP11-640N20.1, LRMDA, ZNF674, ATP6V0A2,
NLRC5, AL132640.1, RGPD6, LRRC10, AC007347.1, PITX2, NF1, ZBTB11, SAYSD1, CCDC57, AC090154.1, DPY19L2P4, CEP164P1, RP11-1264N5.1, RAB41, NEIL3, NOL9, NDUFAF5, GTSF1, CLOCK, SLIRP-OT1, SNRPBP1, MZT1, SMPD3, WEE1,
GVQW1, CDV3, ARHGAP15, AC073072.1, MCOLN2, AC008759.1, CATSPER2P1, BIRC6, TGM5, AL645728.1, SIDT1, NRIP3, ADAMTS6, KLF6, AC009977.1, UBE2Q2P1, TMEM67, RASL10B, SRSF11, TANGO6, TSC2, RPL7P14, EBLN2, RB1CC1, WDFY3,
EPC1, TNKS, CLEC4M, RP11-153M7.3, PDZD2, SENP7, ZNF789, FNBP4, CCDC18, NOXO1, SPMIP11, MOAP1, KCNC2, HERC2P9, ZC3H6, EDEM1, NEDD4, RP11-307A17.2, ABCA12, CLCN5, NFAT5, SFT2D2, SHPRH, RP1-152L7.5, TSLIG3C,
AC005086.2, HMGB3P17, ZNF23, PPP1R3E, AC093826.1, RP1L1, SNRPEP2, AC009060.1, AC131263.1, CLEC3A, CDKN1B, TMEM45A, VAV1, USP32, LILRB4, DMBT1L1, GSAP, TPM3P2, CYP17A1, CCDC85A, NOTCH2NLA, FRYL, EXOSC9, TPR, CTC-281F24.3,
RP11-224O19.4, DIRAS2, AAK1, SULT2A1, LRP2BP, HLA-L, TMEM105, PPP4R2, AC005480.1, CICP12, TBC1D8B, HSPB1P1, SRGAP3, SPACA6, ATP10B, BLOC1S6, RENBP, CHIC1, BCO2, ZNF639, UBE3A, MAML2, SLAMF7, CEACAM22P, MED13L,
AKR7L, LINC00265-2P, LNPEP, HIGD1B, AK7, TCF4, RFX8, STK33, FBXW12, TBC1D19, DNAJC16, ERBIN, BICDL2, FTO, PRSS40A, AL691477.1, N4BP2L2, MGA, RBSN, ZNF157, RP11-624J6.2, RPL7P53, LILRB1, INVS, CTB-134H23.3,
ZNF655, FRRS1L, CHD2, FAM111A, PCNX4, CHN2, RP11-136H13.2, CCDC142, SH2D1B, ZNF169, AC007256.5, DUOX1, PLCL2, PADI4, TANC2, RSBN1L, SCD5, RP11-19N8.2, ADSS1, XYLT2, SPATA6L, RP13-580B18.1, TET2, RP11-1396O13.2, ATP2C2
